GO term: pseudouridine synthase activity
Species: Sus scrofa
Database: Gene Ontology annotations
Description: Catalysis of the reaction: a uridine in RNA = a pseudouridine in RNA. Conversion of uridine in an RNA molecule to pseudouridine by rotation of the C1'-N-1 glycosidic bond of uridine in RNA to a C1'-C5.
Identifier: GO:0009982
Parent terms: is a intramolecular transferase activity
Child terms with annotated genes: tRNA pseudouridine synthase activity (9)
Aspect: molecular function
Evidence codes: IBA biological aspect of ancestor; IEA electronic annotation

Genes annotated directly: enables, IEA; IBA (9):
DKC1, PUS7, PUS7L, RPUSD1, RPUSD2, RPUSD3, RPUSD4, TRUB1, TRUB2

Genes annotated directly: enables, IEA (4):
PUSL1, PUS10, PUS1, PUS3
